# UCCUAUA

Organism: Homo sapiens
Source: miEAA, miRBase Seed family mature

microRNAs (1):
hsa-miR-337-3p
